# CSNK1G2 (casein kinase 1 gamma 2)

Organism: Homo sapiens
Source: KEA3, mentha library
Content: binding partners from mentha

Interacting proteins (28):
- APP (amyloid beta precursor protein)
- APPBP2 (amyloid beta precursor protein binding protein 2)
- ATL2 (atlastin GTPase 2)
- CERT1 (ceramide transporter 1)
- CSNK1G1 (casein kinase 1 gamma 1)
- CSNK1G3 (casein kinase 1 gamma 3)
- DBNDD2 (dysbindin domain containing 2)
- G3BP1 (G3BP stress granule assembly factor 1)
- GINS1 (GINS complex subunit 1)
- GINS2 (GINS complex subunit 2)
- GINS3 (GINS complex subunit 3)
- GINS4 (GINS complex subunit 4)
- HOXB5 (homeobox B5)
- KRTAP10-7 (keratin associated protein 10-7)
- LRRIQ1 (leucine rich repeats and IQ motif containing 1)
- LRRK2 (leucine rich repeat kinase 2)
- MAPK14 (mitogen-activated protein kinase 14)
- MTA1 (metastasis associated 1)
- NISCH (nischarin)
- PER1 (period circadian regulator 1)
- PPP1R14A (protein phosphatase 1 regulatory inhibitor subunit 14A)
- RAP1GAP (RAP1 GTPase activating protein)
- RUNDC3B (RUN domain containing 3B)
- SDC1 (syndecan 1)
- SMAD3 (SMAD family member 3)
- SORT1 (sortilin 1)
- TMEM185A (transmembrane protein 185A)
- TMEM231 (transmembrane protein 231)
